Organism: Drosophila melanogaster
Source: Gene Ontology annotations
Aspect: molecular function
Evidence codes: IBA biological aspect of ancestor; IEA electronic annotation; IPI physical interaction

Genes annotated directly (4):
- Lgr3 (Leucine-rich repeat-containing G protein-coupled receptor 3): enables, IPI with Ilp8 PMID:26429885
- Lerp (lysosomal enzyme receptor protein): enables, IBA
- cmpy (crimpy): enables, IEA
- Sdr (Secreted decoy of InR): enables, IPI with Ilp3 PMID:23307869

GO term: insulin-like growth factor binding
Binding to an insulin-like growth factor, any member of a group of polypeptides that are structurally homologous to insulin and share many of its biological activities, but are immunologically distinct from it.
Identifier: GO:0005520
Synonyms: IGF binding
Parent terms: is a growth factor binding
